# positive regulation of glucocorticoid biosynthetic process

Organism: Gallus gallus
Source: Gene Ontology annotations
Aspect: biological process
Evidence codes: IEA electronic annotation

Any process that activates or increases the frequency, rate or extent of the chemical reactions and pathways resulting in the formation of glucocorticoids.

Genes annotated directly (1):
- MC2R (melanocortin 2 receptor): involved in, IEA

Identifier: GO:0031948
Synonyms: up regulation of glucocorticoid biosynthetic process; up-regulation of glucocorticoid biosynthetic process; upregulation of glucocorticoid biosynthetic process
Parent terms: is a regulation of glucocorticoid biosynthetic process; is a positive regulation of steroid hormone biosynthetic process
Regulates: positively regulates glucocorticoid biosynthetic process
